Organism: Schizosaccharomyces pombe
Source: Gene Ontology annotations
Aspect: molecular function
Evidence codes: EXP inferred from experiment; IEA electronic annotation

Genes annotated directly (3):
- hos2: enables, EXP PMID:9781677; IEA
- clr6: enables, IEA
- clr3: enables, EXP PMID:17289569; IEA

GO term: histone deacetylase activity, hydrolytic mechanism
Catalysis of the reaction: H2O + N6-acetyl-L-lysyl-[histone] = acetate + L-lysyl-[histone].
Identifier: GO:0141221
Synonyms: histone deacetylase activity, NAD-independent
Parent terms: is a histone deacetylase activity; is a hydrolase activity, acting on carbon-nitrogen (but not peptide) bonds, in linear amides
Child terms with annotated genes: histone H3K14 deacetylase activity, hydrolytic mechanism (2); histone H3K9 deacetylase activity, hydrolytic mechanism (1); histone H4K16 deacetylase activity, hydrolytic mechanism (2); histone H4K12 deacetylase activity, hydrolytic mechanism (1); histone H4K5 deacetylase activity, hydrolytic mechanism (1); histone H4K8 deacetylase activity, hydrolytic mechanism (1)
